Organism: Homo sapiens
Source: miEAA, GO Annotations indirect mature

microRNAs (75):
- hsa-miR-215-5p
- hsa-miR-2277-3p
- hsa-miR-548at-3p
- hsa-miR-3121-3p
- hsa-miR-548ap-3p
- hsa-miR-6500-3p
- hsa-miR-548aa
- hsa-miR-519c-3p
- hsa-miR-581
- hsa-miR-548ah-5p
- hsa-miR-4744
- hsa-miR-520f-3p
- hsa-miR-4524a-5p
- hsa-miR-340-5p
- hsa-miR-4310
- hsa-miR-424-5p
- hsa-miR-646
- hsa-miR-93-5p
- hsa-miR-5584-3p
- hsa-miR-125a-5p
- hsa-miR-20b-5p
- hsa-miR-106a-5p
- hsa-miR-633
- hsa-miR-519b-3p
- hsa-miR-92a-3p
- hsa-miR-192-5p
- hsa-miR-3163
- hsa-miR-7156-3p
- hsa-miR-5047
- hsa-miR-6874-3p
- hsa-miR-4660
- hsa-miR-1301-3p
- hsa-miR-548as-3p
- hsa-miR-4473
- hsa-miR-106b-5p
- hsa-miR-373-3p
- hsa-miR-512-3p
- hsa-miR-1324
- hsa-miR-183-3p
- hsa-miR-3166
- hsa-miR-519a-3p
- hsa-miR-3609
- hsa-miR-20a-5p
- hsa-miR-1257
- hsa-miR-526b-3p
- hsa-miR-548b-3p
- hsa-miR-505-3p
- hsa-miR-1260b
- hsa-miR-6507-5p
- hsa-miR-17-5p
- hsa-miR-4796-3p
- hsa-miR-103a-3p
- hsa-miR-4799-5p
- hsa-miR-497-5p
- hsa-miR-6818-5p
- hsa-miR-7157-5p
- hsa-miR-548ay-3p
- hsa-miR-3168
- hsa-miR-147a
- hsa-miR-195-5p
- hsa-miR-519d-3p
- hsa-miR-503-5p
- hsa-miR-25-3p
- hsa-miR-107
- hsa-miR-548t-3p
- hsa-miR-3977
- hsa-miR-5692a
- hsa-miR-16-5p
- hsa-miR-302c-3p
- hsa-miR-15a-5p
- hsa-miR-4524b-5p
- hsa-miR-6838-5p
- hsa-miR-15b-5p
- hsa-miR-4509
- hsa-miR-148b-5p

microRNA set: mitotic spindle elongation (GO:0000022)
